Organism: Rattus norvegicus
Source: Alliance of Genome Resources disease annotations
Evidence codes: IEA electronic annotation

Associated genes (1):
- Mip (major intrinsic protein of lens fiber): implicated via orthology, IEA based on MIP (Hsa), Mip (Mmu)

Disease: cataract 15 multiple types
A cataract that has material basis in heterozygous mutation in the MIP gene on chromosome 12q13.
Identifier: DOID:0110251
Synonyms: CTRCT15; MIP-RELATED CONDITION
Parent terms: is a autosomal dominant disease; is a cataract
